153436-54-5 TTD 00000374
Homo sapiens, Enrichr library DSigDB

Set type: genes related to a drug: targets, kinase assay hits, perturbation signatures and literature links
Resource: http://tanlab.ucdenver.edu/DSigDB/DSigDBv1.0/

Genes (12):
CYP1A2 KDR JAK2 CYP3A4 MAPK3 EGFR MAPK1 TDP1 CYP2C19 CYP2C9 SLK GEM
